sphingoid catabolic process
Arabidopsis thaliana, Gene Ontology annotations

The chemical reactions and pathways resulting in the breakdown of sphingoids, any of a class of compounds comprising sphinganine and its homologues and stereoisomers, and derivatives of these compounds.

Identifier: GO:0046521
Synonyms: sphingoid breakdown; sphingoid catabolism; sphingoid degradation
Parent terms: is a sphingolipid catabolic process; is a sphingoid metabolic process
Aspect: biological process
Evidence codes: IBA biological aspect of ancestor

Genes annotated directly (2):
- AT1G18720 (ER membrane protein, putative (DUF962)): involved in, IBA
- AT1G74440 (ER membrane protein, putative (DUF962)): involved in, IBA
